Pathway: oleate β-oxidation (thioesterase-dependent)
Species: Saccharomyces cerevisiae
Database: YeastCyc, ConsensusPathDB

Genes (2):
- ECI1 (dodecenoyl-CoA isomerase)
- TES1 (palmitoyl-CoA hydrolase)
